microRNA set: Lrat
Species: Mus musculus
Database: miEAA, miRTarBase mature

microRNAs (1):
- mmu-miR-1912-3p
